Transcription factor: ZNF678 (zinc finger protein 678)
Species: Homo sapiens
Database: ChEA3 tissue library, colon
Content: genes co-expressed with the factor in samples of this tissue

Co-expressed genes (300):
ZNF100, ZNF280D, ZNF708, SHPRH, GDAP2, THADA, DPH6, RP11-226E21.4, MRPL42, PIAS2, ZNF519, AFG2A, CARF, NPAT, MMS22L, TRPM7, MTBP, SMAD2, MCM9, CEP43, SHC4, ANKRD36B, RP11-749H20.3, CAPS2, BRWD1,
FBXO22, CCDC171, RGS17, TEX9, RPGRIP1L, KIAA0825, TAS2R4, PCNX4, POC1B, ST13P12, ASB14, NUBPL, PCNX2, ZBTB37, AC159540.14, LINC02210, RP11-124L9.2, DDHD1, PRDM5, ICE2, SUMO2P14, ABHD18, RANBP17, MIPOL1, YAF2,
ZBTB20, RP11-477E3.2, ADGRV1, C9orf85, RSPH3, ZNF546, COA1, ANKRD18DP, RP11-641C17.4, METTL8, RP11-646I6.3, TADA2A, TMEM161B, FRK, POU5F2, CTDSPL2, AC012513.4, ZNF829, ZNF562, TBC1D32, ZNG1E, GOSR1, PPIP5K2, PHACTR3, RPAP2,
MSS51, UGGT2, DNAH6, PUS7L, XRCC2, ZGRF1, AC011406.2, ZNF268, PLEKHA5, DNAJB7, SUMF1, NSUN4, N4BP2L2, SPATA17, GPR22, ASB3, DLEU1, PTPN4, GRIN2B, WTIP, ZNF451, TCTN1, ZNF37A, FAM227A, PHB1P12,
ZNF429, COL10A1, ZNF121, EFCAB3, TMPRSS11D, STXBP4, HERC4, ORC4, ZNF559, DNAH14, ZNF431, HSD17B7, HNRNPMP1, AL023806.1, FAM241A, SCAI, ODF2L, STK3, ZNF273, RSRC1, TYW5, ZNF714, PIK3C3, RGPD5, ARHGAP12,
ZC3H8, SCLT1, BRCA2, BBIP1, MCPH1, LCORL, LRIG2, CENPC, PCDHB1, EYS, GNAI3, SYCP3, CNOT2, NEDD4, CFAP68, TMEM182, HLA-L, C8orf44, NPAP1, EIF3EP2, ERV3-1, LRRC49, MORC4, FSD1L, INTU,
LRRIQ1, CEP295, ESCO1, MGA, PXMP4, CEP41, CNOT7, SENP5, SPP2, SCYL3, MYO9A, ZNF675, FBXL4, PFN1P2, DNAJC10, RP5-1198O20.5, ZNG1A, NHLRC2, ZNF670-ZNF695, ZNF107, ARIH1, MBD5, CCDC125, MTND2P2, ZNF430,
VPS13B, TIGD1, CCDC66, ZNF480, THAP6, ZNF765, UNC80, KCNB1, PLA2G12A, KIAA1328, NME7, CDIN1, RP5-966M1.7, INSYN2A, ESR2, RBM17P2, PTCD2, CCNYL2, RP11-160A9.3, E2F5, CCDC83, ZSCAN30, TNPO1P1, ATP9B, FSIP2,
CPLANE1, AFG1L, INTS6, AC000367.1, CA5B, RSKR, RP11-330C7.3, STK33, ARID1B, FAF1, ESYT3, RP11-169L17.3, AGO3, ZNF724, KCNV1, ZNF619, ANKRD18A, TRNT1, ZNF660, GULP1, KRABD5, TTN, BCDIN3D, KIAA1958, CCDC38,
ZDHHC21, IL1RAPL1, MPHOSPH9, DCAF16, NANOGP1, SPEF2, RP11-453N18.1, RP11-124L9.1, DZANK1, SFXN2, RP5-1063M23.3, PMS1, POTEI, FER, CHRNG, SOD2, CFL1P1, SPICE1, ANKRD36, TMEM212, FAM47E, GSTO2, BMPR1B, ZNF788P, SRGAP1,
PXYLP1, ANKRD36C, OR9A3P, ZNF397, TUT4, RP11-467J12.2, FNTA, RP4-673D20.3, RP11-24B13.2, ZNF8, RP11-1023L17.1, TMEM45A, RP11-47I22.4, CFAP54, C1GALT1P1, HELLS, ZC3H14, ACACA, KICS2, KAT7, CRPPA, ZNF470, HELB, ZNF333, TAS2R46,
TAS2R30, LINC00680, TAS2R18P, TAF1B, CYSLTR1, CYB5R5, ZNF611, LRRC37A4P, WHAMMP3, TTLL7, ZNF43, ATG12, HPS4, CEP162, CCDC144A, SUCLG2P4, OR9Q1, SLC35D4, RP11-2I17.1, NME9, RTKN2, IFNW1, AC069063.2, DNAH7, ALMS1
